Gene set: PMC7108734-pone.0230884.s004.xlsx-GHs With RELA TFBS And DMR-Gene Mapped To GH RELA
Species: Homo sapiens
Database: Enrichr library Rummagene transcription factors
Study: PMC7108734
Set type: gene sets mined from supplementary tables of open-access papers
Resource: https://rummagene.com/

Genes (310):
TNIP1, GLIS3, POC1B, FAM133B, ARID5B, SLC38A1, HERC1, KCTD11, PUS3, ZNF735, NAV2, ANXA6, NRDE2, PDE2A, NCK1, DCPS, ARPC4, TPRA1, MAPK13, ADNP, ADAMTS9, SLC9A8, EAPP, MTAP, ZEB2,
SEC13, GNG12, ADD1, BTN2A3P, C1QTNF1, SUSD5, BIRC5, ARID2, ITPRID2, TRAF1, TRAF3IP2, MAP3K5, MANBA, PXDN, RC3H2, TYW2, RNF114, ADHFE1, RFTN2, RABGAP1, BHLHE40, PDE4D, RHOB, RBM17, DUSP12,
JAG1, JUN, DCAF13, BCL6B, BCDIN3D, GNA13, SRPRA, ACKR3, LGALSL, CUL7, WASHC5, OGFRL1, VEZF1, MCM2, IRF1, ZNF722, GSDME, GPALPP1, LMBRD2, OSBPL3, STARD10, ATP2B1, CYTH1, VHL, SRSF1,
RNF216, GNB5, UBE2D3, EIPR1, CANT1, VPS54, TATDN2, DMXL2, TNFSF12, FCGR2B, FYN, ITPR1, SEMA4A, CALHM5, CNTRL, ZNF217, MEX3A, IRAK2, SH3TC1, CDKAL1, TSC22D1, ME3, PRSS23, ARRDC3, RPS14,
FCGR2C, APPL2, RCAN1, P4HA2, DSE, USP42, PPP1R8, TSPYL1, ZNF506, MED6, LAMC2, NR5A2, ATP23, DONSON, ARHGEF2, XPC, DEDD, ERN1, WDR35, INTS15, POLR2A, TNIP2, ADCY6, STRBP, CDC42SE2,
RBPMS, EED, SIRAL1, LRRC58, THADA, NFKBIA, FCGR2A, ATF6, ALOX5AP, TADA3, CEBPB, ANKIB1, FOXN3, PLCL2, FAM193A, ZNF679, TRNAU1AP, BTN2A2, LSM3, FOXRED1, VCAM1, TAL1, HIF1AN, CDK6, ASGR1,
TSPYL6, PELI1, F2RL1, NFKB1, PUM2, USP36, CCDC184, DDX27, FNIP1, FRMD4A, SLC39A8, PPP2R1B, PICALM, POGLUT1, WASHC4, ZNF281, USP21, GMEB1, CD69, LRRC41, NADSYN1, SPTBN1, DEK, TBL1XR1, HINT3,
UTP15, DHCR7, SLC41A2, PPP2R3C, FSCN1, GABARAPL1, SIPA1L1, DNAJC25, MEF2D, CNTROB, FAM193B, GABARAPL3, KCTD20, RNF4, IL7R, ATG16L2, EIF5A, MARK3, SLC25A44, ABTB1, PODXL2, ZNF641, BAZ1A, DYNLL2, CXCL10,
PFKFB3, PPM1B, CAMK1, TDG, NCOA7, SLC36A1, MYO1B, SLC9B2, FBXW2, TMEM43, PPOX, CTHRC1, RPS27L, PSMD5, GATAD1, FAM177A1, G3BP1, XAF1, NDUFB8, SH3BP2, IL15RA, MAPK6, MTSS1, GON4L, B4GALT7,
COIL, PTPN1, AP5Z1, LMNA, RBM22, LPP, FSD1L, ARL8B, DNPH1, BCL6, HS1BP3, FCRLB, CUL9, COQ10B, CALHM6, USPL1, LMBR1L, SLC22A4, WIPI2, NUP153, EIF5AL1, TTC32, STAU2, SAT2, PAK4,
KRIT1, ADRA2B, EDN1, STAT4, ARHGEF3, CCL2, EDEM1, POLG2, ZNF486, CHCHD4, CCNT1, HDAC9, DPM1, IL20RB, B4GALT3, DVL2, YY1AP1, TMEM39A, TMOD3, SQLE, DDX23, CCDC69, CEP95, RIT1, FZD6,
ABCA1, QTMAN, ARAP1, RDH10, PEDS1-UBE2V1, PEDS1, PHACTR1, PLCL1, TANK, DNAJC25-GNG10, USP3, SIK2, BTN2A1, SLC38A2, B4GALT5, TRAPPC1, SCOC, F2R, FAM133A, TNFSF12-TNFSF13, NSMCE2, NUMBL, SRP54, MMP21, MGLL,
PPP2CB, LACC1, SVIL, EID2B, ACTB, ZFP36L2, KLF4, GPX3, CA12, MSI2
